Disease: head and neck cancer
Species: Danio rerio
Database: Alliance of Genome Resources disease annotations
Description: An organ system cancer that arises in the head or neck region. This region includes the nasal cavity, sinuses, lips, mouth, salivary glands, throat, or larynx.
Identifier: DOID:11934
Synonyms: cancer of head and neck; head/neck neoplasm; head and neck malignant neoplasia; head and neck neoplasm; head and neck tumours; tumor of head and neck
Parent terms: is a organ system cancer; is a Head and Neck Neoplasms
Child terms with annotated genes: head and neck carcinoma (80)
Evidence codes: IEA electronic annotation

Associated genes (8):
- ccng1 (cyclin G1): marker via orthology, IEA based on CCNG1 (Hsa)
- ccng2 (cyclin G2): marker via orthology, IEA based on CCNG2 (Hsa)
- cyp1a (cytochrome P450, family 1, subfamily A): implicated via orthology, IEA based on CYP1A1 (Hsa)
- gstm.1 (glutathione S-transferase mu, tandem duplicate 1): implicated via orthology, IEA based on GSTM1 (Hsa)
- gstm.2 (glutathione S-transferase mu tandem duplicate 2): implicated via orthology, IEA based on GSTM1 (Hsa)
- gstt1a (glutathione S-transferase theta 1a): implicated via orthology, IEA based on GSTT1 (Hsa)
- gstt1b (glutathione S-transferase theta 1b): implicated via orthology, IEA based on GSTT1 (Hsa)
- kdm4c (lysine demethylase 4C): implicated via orthology, IEA based on KDM4C (Hsa)

Further genes annotated to more specific terms (80):
- erbb3a (erb-b2 receptor tyrosine kinase 3a)
- fosab (Fos proto-oncogene, AP-1 transcription factor subunit b)
- slc7a5 (solute carrier family 7 member 5)
- ada (adenosine deaminase)
- junbb (JunB proto-oncogene, AP-1 transcription factor subunit b)
- wrap53 (WD repeat containing, antisense to TP53)
- erbb3b (erb-b2 receptor tyrosine kinase 3b)
- fancl (FA complementation group L)
- mtus1a (microtubule associated tumor suppressor 1a)
- fosl2 (FOS like 2, AP-1 transcription factor subunit)
- erbb4b (erb-b2 receptor tyrosine kinase 4b)
- adipoqa (adiponectin, C1Q and collagen domain containing, a)
- dnmt3bb.2 (DNA methyltransferase 3 beta, tandem duplicate b.2)
- brinp3a.1 (BMP/retinoic acid inducible neural specific 3a, tandem duplicate 1)
- fubp1 (far upstream element binding protein 1)
- nuf2 (UF2 component of NDC80 kinetochore complex)
- jund (JunD proto-oncogene, AP-1 transcription factor subunit)
- met (MET proto-oncogene, receptor tyrosine kinase)
- bcl2b (BCL2 apoptosis regulator b)
- dnmt3ba (DNA methyltransferase 3 beta, duplicate a)
- map2k4a (mitogen-activated protein kinase kinase 4a)
- ddr2b (discoidin domain receptor tyrosine kinase 2b)
- brinp3a.2 (BMP/retinoic acid inducible neural specific 3a, tandem duplicate 2)
- junba (JunB proto-oncogene, AP-1 transcription factor subunit a)
- bcl2a (BCL2 apoptosis regulator a)
- map2k4b (mitogen-activated protein kinase kinase 4b)
- fancm (FA complementation group M)
- erbb4a (erb-b2 receptor tyrosine kinase 4a)
- stat3 (signal transducer and activator of transcription 3 (acute-phase response factor))
- dnmt3bb.3 (DNA methyltransferase beta, tandem duplicate b.3)
- irg1l (immunoresponsive gene 1, like)
- hgfa (hepatocyte growth factor a)
- dnmt3bb.1 (DNA methyltransferase 3 beta, tandem duplicate b.1)
- serpine1 (serpin peptidase inhibitor, clade E (nexin, plasminogen activator inhibitor type 1), member 1)
- slc1a5 (solute carrier family 1 member 5)
- brinp3b (BMP/retinoic acid inducible neural specific 3b)
- slc7a11 (solute carrier family 7 member 11)
- cav2 (caveolin 2)
- cttn (cortactin)
- ogg1 (8-oxoguanine DNA glycosylase)
- gja1b (gap junction protein alpha 1b)
- ifng1 (interferon gamma 1)
- fgfr4 (fibroblast growth factor receptor 4)
- fancb (FA complementation group B)
- slc3a2a (solute carrier family 3 member 2a)
- erbb2 (erb-b2 receptor tyrosine kinase 2)
- cdkn1a (cyclin dependent kinase inhibitor 1A)
- fosaa (Fos proto-oncogene, AP-1 transcription factor subunit a)
- acod1 (aconitate decarboxylase 1)
- mtus1b (microtubule associated tumor suppressor 1b)
- sox2 (SRY-box transcription factor 2)
- ing1 (inhibitor of growth family, member 1)
- fosb (FosB proto-oncogene, AP-1 transcription factor subunit)
- il1rl1 (interleukin 1 receptor-like 1)
- fosl1a (FOS like 1, AP-1 transcription factor subunit a)
- fanci (FA complementation group I)
- tnfrsfa (tumor necrosis factor receptor superfamily, member a)
- cdc73 (cell division cycle 73, Paf1/RNA polymerase II complex component, homolog (S. cerevisiae))
- fancf (FA complementation group F)
- birc2 (baculoviral IAP repeat containing 2)
- zgc:158423 (zgc:158423)
- cdkn2 (cyclin dependent kinase inhibitor 2)
- ccnd1 (cyclin D1)
- cyp2y3 (cytochrome P450, family 2, subfamily Y, polypeptide 3)
- tp53 (tumor protein p53)
- jun (Jun proto-oncogene, AP-1 transcription factor subunit)
- si:ch73-383l1.1 (si:ch73-383l1.1)
- ddr2a (discoidin domain receptor tyrosine kinase 2a)
- fosl1b (FOS like 1, AP-1 transcription factor subunit b)
- ptpn13 (protein tyrosine phosphatase non-receptor type 13)
- fancc (FA complementation group C)
- il10 (interleukin 10)
- si:zfos-411a11.2 (si:zfos-411a11.2)
- fancg (FA complementation group G)
- fosl2l (FOS like 2, AP-1 transcription factor subunit like)
- adipoqb (adiponectin, C1Q and collagen domain containing, b)
- xpc (xeroderma pigmentosum, complementation group C)
- mmp9 (matrix metallopeptidase 9)
- slc3a2b (solute carrier family 3 member 2b)
- hgfb (hepatocyte growth factor b)
